Organism: Mus musculus
Source: MSigDB 2026.2.Mm, GO biological process

Members (5):
- Akirin2 (akirin 2)
- Prelid1 (PRELI domain containing 1)
- Psenen (presenilin enhancer gamma secretase subunit)
- Sfrp2 (secreted frizzled-related protein 2)
- Vsir (V-set immunoregulatory receptor)

Gene list: GOBP_POSITIVE_REGULATION_OF_ENDOPEPTIDASE_ACTIVITY
positive regulation of endopeptidase activity
Exact source: GO:0010950
